Kinase: RPS6KA5 (ribosomal protein S6 kinase A5)
Organism: Homo sapiens
Source: KEA3, PhosphoSitePlus 2021 library
Content: substrates from PhosphoSitePlus

Substrates (13):
ATF1, ATXN1, CBX3, CREB1, ELK1, H2AC17, H3C1, RARA, RELA, RPS6KA5, SRF, TH, WNK1
